# frontotemporal dementia and/or amyotrophic lateral sclerosis 2

Organism: Homo sapiens
Source: Alliance of Genome Resources disease annotations
Evidence codes: IAGP association of genotype and phenotype; IEA electronic annotation

An amyotrophic lateral sclerosis that has material basis in mutation in the CHCHD10 gene on chromosome 22. It is characterized by adult onset of either frontotemporal dementia and/or amyotrophic lateral sclerosis.

Associated genes (3):
- CHCHD10 (coiled-coil-helix-coiled-coil-helix domain containing 10): implicated via orthology, IEA based on Chchd2 (Dme), MIX17 (Sce) | implicated, IAGP
- CHCHD2 (coiled-coil-helix-coiled-coil-helix domain containing 2): implicated via orthology, IEA based on Chchd2 (Dme), MIX17 (Sce)
- CHCHD2P9 (coiled-coil-helix-coiled-coil-helix domain containing 2 pseudogene 9): implicated via orthology, IEA based on Chchd2 (Dme), MIX17 (Sce)

Identifier: DOID:0060214
Synonyms: FTDALS2
Parent terms: is a Frontotemporal Dementia and/or Amyotrophic Lateral Sclerosis
